LINC00167
Homo sapiens, Enrichr library lncHUB lncRNA Co-Expression

Set type: genes whose expression correlates most with the named gene across public RNA-seq samples
Resource: https://amp.pharm.mssm.edu/lnchub/

Genes (100):
- ABHD14A (abhydrolase domain containing 14A)
- ALKBH7 (alkB homolog 7, RNA demethylase)
- ARIH2OS (ARIH2 opposite strand lncRNA)
- ATP5F1D (ATP synthase F1 subunit delta)
- ATP5IF1 (ATP synthase inhibitory factor subunit 1)
- ATP5MG (ATP synthase membrane subunit g)
- C10orf143 (chromosome 10 open reading frame 143)
- C11orf71 (chromosome 11 open reading frame 71)
- C15orf61 (chromosome 15 open reading frame 61)
- C19orf73 (chromosome 19 open reading frame 73)
- CCDC142 (coiled-coil domain containing 142)
- CCDC159 (coiled-coil domain containing 159)
- CDPF1 (cysteine rich DPF motif domain containing 1)
- CFAP68 (cilia and flagella associated protein 68)
- CNBD2 (cyclic nucleotide binding domain containing 2)
- CUTA (cutA divalent cation tolerance homolog)
- CYB5D2 (cytochrome b5 domain containing 2)
- DALRD3 (DALR anticodon binding domain containing 3)
- DNAJC30 (DnaJ heat shock protein family (Hsp40) member C30)
- DNAJC4 (DnaJ heat shock protein family (Hsp40) member C4)
- DPM3 (dolichyl-phosphate mannosyltransferase subunit 3, regulatory)
- DUSP28 (dual specificity phosphatase 28)
- EDF1 (endothelial differentiation related factor 1)
- ELAC1 (elaC ribonuclease Z 1)
- ELP6 (elongator acetyltransferase complex subunit 6)
- EMC9 (ER membrane protein complex subunit 9)
- ETV2 (ETS variant transcription factor 2)
- FBXL15 (F-box and leucine rich repeat protein 15)
- FKBP2 (FKBP prolyl isomerase 2)
- FMC1 (formation of mitochondrial complex V assembly factor 1)
- GPR137 (G protein-coupled receptor 137)
- HDDC3 (HD domain containing 3)
- HINT2 (histidine triad nucleotide binding protein 2)
- INO80B-WBP1 (INO80B-WBP1 readthrough (NMD candidate))
- KLHDC9 (kelch domain containing 9)
- LRRC24 (leucine rich repeat containing 24)
- LRTOMT (leucine rich transmembrane and O-methyltransferase domain containing)
- LY6G5C (lymphocyte antigen 6 family member G5C)
- MBLAC1 (metallo-beta-lactamase domain containing 1)
- MDP1 (magnesium dependent phosphatase 1)
- MRPL41 (mitochondrial ribosomal protein L41)
- MRPL53 (mitochondrial ribosomal protein L53)
- MRPL57 (mitochondrial ribosomal protein L57)
- NAA38 (N-alpha-acetyltransferase 38, NatC auxiliary subunit)
- NDUFA2 (NADH:ubiquinone oxidoreductase subunit A2)
- NDUFA3 (NADH:ubiquinone oxidoreductase subunit A3)
- NDUFA7 (NADH:ubiquinone oxidoreductase subunit A7)
- NDUFAF3 (NADH:ubiquinone oxidoreductase complex assembly factor 3)
- NDUFB1 (NADH:ubiquinone oxidoreductase subunit B1)
- NDUFB8 (NADH:ubiquinone oxidoreductase subunit B8)
- NDUFS8 (NADH:ubiquinone oxidoreductase core subunit S8)
- NDUFV3 (NADH:ubiquinone oxidoreductase subunit V3)
- NECAB3 (N-terminal EF-hand calcium binding protein 3)
- NME3 (NME/NM23 nucleoside diphosphate kinase 3)
- NPRL2 (NPR2 like, GATOR1 complex subunit)
- NSMCE1 (NSE1 component of SMC5/6 complex)
- OCEL1 (occludin/ELL domain containing 1)
- OXLD1 (oxidoreductase like domain containing 1)
- PET100 (PET100 cytochrome c oxidase chaperone)
- PEX39 (peroxisomal biogenesis factor 39)
- PIGH (phosphatidylinositol glycan anchor biosynthesis class H)
- PIGP (phosphatidylinositol glycan anchor biosynthesis class P)
- PNKP (polynucleotide kinase 3'-phosphatase)
- PTRHD1 (peptidyl-tRNA hydrolase domain containing 1)
- RNASEH2C (ribonuclease H2 subunit C)
- RNF208 (ring finger protein 208)
- SCAND1 (SCAN domain containing 1)
- SERF2 (small EDRK-rich factor 2)
- SLC33A2 (solute carrier family 33 member 2)
- SMDT1 (single-pass membrane protein with aspartate rich tail 1)
- SMIM7 (small integral membrane protein 7)
- SPATA24 (spermatogenesis associated 24)
- SWI5 (SWI5 homologous recombination repair protein)
- TADA3 (transcriptional adaptor 3)
- TAF6L (TATA-box binding protein associated factor 6 like)
- THTPA (thiamine triphosphatase)
- THYN1 (thymocyte nuclear protein 1)
- TIGD6 (tigger transposable element derived 6)
- TMEM175 (transmembrane protein 175)
- TMEM205 (transmembrane protein 205)
- TMEM223 (transmembrane protein 223)
- TMEM256 (transmembrane protein 256)
- TMEM42 (transmembrane protein 42)
- TREX1 (three prime repair exonuclease 1)
- TRPT1 (tRNA phosphotransferase 1)
- TUT1 (terminal uridylyl transferase 1, U6 snRNA-specific)
- TZMP1 (transition zone microprotein 1)
- UFSP1 (UFM1 specific peptidase 1)
- UQCC5 (ubiquinol-cytochrome c reductase complex assembly factor 5)
- USE1 (unconventional SNARE in the ER 1)
- WBP1 (WW domain binding protein 1)
- WDR83 (WD repeat domain 83)
- WDR83OS (WD repeat domain 83 opposite strand)
- YBEY (ybeY metalloendoribonuclease)
- ZBED11 (zinc finger BED-type containing 11)
- ZNF32 (zinc finger protein 32)
- ZNF414 (zinc finger protein 414)
- ZNF580 (zinc finger protein 580)
- ZNF837 (zinc finger protein 837)
- ZNHIT2 (zinc finger HIT-type containing 2)
